# Leber congenital amaurosis

Organism: Homo sapiens
Source: Orphanet rare diseases and associated genes

Leber congenital amaurosis (LCA) is a retinal dystrophy defined by blindness and responses to electrophysiological stimulation (Ganzfeld electroretinogram (ERG)) below threshold, associated with severe visual impairment within the first year of life.

Associated genes (26):
- AIPL1 (AIP like 1 HSP90 co-chaperone): disease-causing germline mutation(s), PMID:25685757 PMID:20301475
- ALMS1 (ALMS1 centrosome and basal body associated protein): disease-causing germline mutation(s), PMID:26061163
- CABP4 (calcium binding protein 4): disease-causing germline mutation(s), PMID:26061163
- CEP290 (centrosomal protein 290): disease-causing germline mutation(s), PMID:25685757 PMID:20301475
- CRB1 (crumbs cell polarity complex component 1): disease-causing germline mutation(s), PMID:25685757 PMID:20301475
- CRX (cone-rod homeobox): disease-causing germline mutation(s), PMID:9931337 PMID:25685757 PMID:20301475
- GDF6 (growth differentiation factor 6): disease-causing germline mutation(s), PMID:23307924 PMID:25685757
- GUCY2D (guanylate cyclase 2D, retinal): disease-causing germline mutation(s) (loss of function), PMID:25685757 PMID:20301475
- IFT140 (intraflagellar transport 140): disease-causing germline mutation(s), PMID:26216056
- IMPDH1 (inosine monophosphate dehydrogenase 1): disease-causing germline mutation(s), PMID:16384941 PMID:25685757 PMID:20301475
- IQCB1 (IQ motif containing B1): disease-causing germline mutation(s) (loss of function), PMID:20881296 PMID:21901789
- KCNJ13 (potassium inwardly rectifying channel subfamily J member 13): disease-causing germline mutation(s), PMID:21763485 PMID:25685757 PMID:20301475
- LCA5 (lebercilin LCA5): disease-causing germline mutation(s), PMID:17546029 PMID:25685757 PMID:20301475
- LRAT (lecithin retinol acyltransferase): disease-causing germline mutation(s), PMID:17011878 PMID:25685757 PMID:20301475
- NMNAT1 (nicotinamide nucleotide adenylyltransferase 1): disease-causing germline mutation(s), PMID:22842227 PMID:25685757 PMID:20301475
- OTX2 (orthodenticle homeobox 2): disease-causing germline mutation(s), PMID:40294858
- PCYT1A (phosphate cytidylyltransferase 1A, choline): disease-causing germline mutation(s) (loss of function), PMID:28272537
- PRPH2 (peripherin 2): disease-causing germline mutation(s), PMID:23847139
- RD3 (RD3 regulator of GUCY2D): disease-causing germline mutation(s), PMID:17186464 PMID:25685757 PMID:20301475
- RDH12 (retinol dehydrogenase 12): disease-causing germline mutation(s) (loss of function), PMID:15322982 PMID:25685757 PMID:20301475
- RPE65 (retinoid isomerohydrolase RPE65): disease-causing germline mutation(s), PMID:25495949 PMID:25685757 PMID:20301475
- RPGRIP1 (RPGR interacting protein 1): disease-causing germline mutation(s) (loss of function), PMID:11528500 PMID:25685757 PMID:20301475
- SPATA7 (spermatogenesis associated 7): disease-causing germline mutation(s), PMID:19268277 PMID:25685757 PMID:20301475
- TUBB4B (tubulin beta 4B class IVb): disease-causing germline mutation(s), PMID:35240325
- TULP1 (TUB like protein 1): disease-causing germline mutation(s), PMID:17962469 PMID:25685757 PMID:20301475
- USP45 (ubiquitin specific peptidase 45): disease-causing germline mutation(s), PMID:30573563

Identifier: ORPHA:65
Parent terms: is a Rare syndromic intellectual disability without multiple congenital anomalies/dysmorphic syndrome; is a Syndromic hyperopia; is a Syndromic genetic cataract; is a Rare genetic isolated progressive generalized retinal disorder; is a Retinal ciliopathy due to mutation in the RPGRIP gene; is a Rare isolated progressive generalized retinal disorder; is a Syndromic cataract
